Disease: Hemimegalencephaly
Species: Homo sapiens
Database: Rat Genome Database disease ontology annotations
Description: Rare MALFORMATIONS OF CORTICAL DEVELOPMENT, GROUP I characterized by the enlargement of one side of the brain. It is associated with seizures, partial paralysis, and mental retardation.
Identifier: DOID:9008237
Synonyms: hemimegalencephalies; Unilateral Macrocephalies; Unilateral Macrocephaly; Unilateral Megalencephalies; unilateral megalencephaly
Parent terms: is a Macrocephaly
Child terms with annotated genes: Sebaceous Nevus Syndrome and Hemimegalencephaly (2)
Evidence codes: IAGP association of genotype and phenotype; IEP expression pattern

Genes annotated directly (9):
- MTOR (mechanistic target of rapamycin kinase): IAGP from ClinVar PMID:23449172; IAGP from ClinVar PMID:24631838
- MED12 (mediator complex subunit 12): IAGP from ClinVar PMID:25741868
- PIK3CA (phosphatidylinositol-4,5-bisphosphate 3-kinase catalytic subunit alpha): IAGP from ClinVar PMID:15016963; IAGP from ClinVar PMID:22729224
- FOXP1 (forkhead box P1): IEP PMID:22759905
- RPS6 (ribosomal protein S6): IAGP from ClinVar
- TSC2 (TSC complex subunit 2): IAGP from ClinVar PMID:25741868
- GRIN1 (glutamate ionotropic receptor NMDA type subunit 1): IAGP from ClinVar PMID:25741868
- EP300 (EP300 lysine acetyltransferase): IAGP from ClinVar PMID:25741868
- PTEN (phosphatase and tensin homolog): IAGP from ClinVar PMID:25741868

Further genes annotated to more specific terms (2):
- NRAS (NRAS proto-oncogene, GTPase)
- KRAS (KRas proto-oncogene, GTPase)
